# GO0071786 endoplasmic reticulum tubular network organization

Organism: Homo sapiens
Source: miEAA, miRWalk GO mature

microRNAs (20):
hsa-let-7e-5p, hsa-miR-101-3p, hsa-miR-106a-5p, hsa-miR-132-3p, hsa-miR-148b-3p, hsa-miR-155-5p, hsa-miR-16-5p, hsa-miR-17-5p, hsa-miR-183-5p, hsa-miR-192-5p, hsa-miR-21-5p, hsa-miR-215-5p, hsa-miR-30a-5p, hsa-miR-30c-5p, hsa-miR-320a-3p, hsa-miR-33a-5p, hsa-miR-34a-5p, hsa-miR-378a-3p, hsa-miR-484, hsa-miR-760
